P granule assembly
Drosophila melanogaster, Gene Ontology annotations

The aggregation, arrangement and bonding together of a set of components to form a P granule.

Identifier: GO:1903863
Synonyms: germline granule assembly; germline granule formation; P granule formation; polar granule assembly; polar granule formation
Parent terms: is a P granule organization; is a membraneless organelle assembly
Aspect: biological process
Evidence codes: IDA direct assay

Genes annotated directly (2):
- tud (tudor): involved in, IDA PMID:20713507
- aub (aubergine): involved in, IDA PMID:20713507

Complexes and other annotated entities (1):
- aubergine-tudor complex: involved in, IDA PMID:20713507
